Set: INTRACELLULAR MEMBRANE-BOUNDED ORGANELLE
Species: Homo sapiens
Database: Enrichr library COMPARTMENTS Curated 2025
Set type: proteins located in a subcellular compartment
Resource: https://compartments.jensenlab.org/Search

Genes (1000):
AADAC, AARS2, ABCB10, ABCB7, ABCC12, ABCD1, ABHD11, ABHD12, ACBD6, ACER2, ACER3, ACKR1, ACOT11, ACOT8, ACP5, ACRV1, ACSBG1, ACSBG2, ACTRT1, ADAM19, ADCK2, ADD2, ADGRF5, ADI1, ADRA1B,
ADRB1, AFF2, AFG1L, AGBL5, AGRP, AHDC1, AICDA, AIF1, ALG11, ALOX5AP, ANKK1, ANKRD13A, ANKRD9, ANO7, ANO9, ANTKMT, ANXA6, ANXA8L1, AP5M1, APBB2, APOBEC3C, APOL2, APOLD1, AQP5, AQP9,
ARF4, ARFIP1, ARHGAP10, ARHGAP11A, ARHGAP11B, ARMC1, ARMH3, ARRDC1, ARRDC2, ARRDC3, ARX, ASAP1, ASAP2, ASB10, ASB11, ASCL1, ASCL2, ASCL3, ASGR2, ATE1, ATF7, ATOH7, ATP10A, ATP1A3, ATXN2,
AUP1, AVL9, BAG4, BCAS3, BCL10, BCL2L12, BIRC2, BLOC1S3, BLOC1S5, BLOC1S6, BLTP3A, BLTP3B, BNIPL, BOLA1, BOLA2B, BRDT, BROX, BRPF3, BSCL2, BTK, C2CD2L, C2CD5, CABP1, CABP2, CABP7,
CACNA1A, CALB1, CALCRL, CAMK1D, CAMLG, CAMTA2, CAPN3, CAPN7, CARMIL2, CARS2, CARTPT, CASD1, CATIP, CCDC170, CCDC78, CCDC88A, CCDC9, CCNB1IP1, CCNF, CCNL1, CCNP, CCR5, CD164, CDAN1, CDIP1,
CDK10, CDK11A, CDK11B, CDK5RAP2, CDKN2B, CECR2, CELF3, CEP43, CEP83, CEP89, CETN3, CFAP65, CFH, CHFR, CISD3, CLEC16A, CLEC18A, CLEC18B, CLEC18C, CLEC2D, CLIC4, CLIC5, CLN5, CLN8, CMA1,
CMC2, CMTR2, CNOT12, CNOT6L, COLGALT1, COPS9, CORO1A, CORO1C, COX19, CPA4, CPEB2, CPNE7, CRBN, CRHR1, CRY1, CRYGC, CRYZL1, CSRNP2, CSRP1, CT55, CTBS, CTDNEP1, CTSO, CUL5, CUL7,
CUTA, CUX2, CXCR4, CYBC1, CYGB, CYP4F2, CYP4F22, CYP4V2, CYP4Z1, CYREN, DAB2IP, DAGLA, DAO, DAOA, DAZ1, DCTN1, DCUN1D5, DDX18, DDX27, DDX6, DEFB106A, DEFB106B, DENND10, DEPDC1, DEPDC5,
DEPTOR, DERL2, DERL3, DHRS7, DIPK2A, DISC1, DMRT1, DMTN, DMWD, DMXL2, DNAAF4, DNAAF6, DNAJB8, DNAJC16, DNER, DNPH1, DOK1, DOLK, DONSON, DPY19L3, DRAM1, DSCC1, DTNB, DTWD1, DTWD2,
DUOX1, DUOX2, DUOXA1, DUS1L, DUSP21, DYNAP, DYNC2H1, DYNLT3, EARS2, EBF3, EEA1, EIF2S1, EIF3E, EIF4A1, EIF4E, EIF4G1, EIF5AL1, EIPR1, ELAVL1, ELOVL4, ELP6, EMC10, EMC2, EMC3, EMC4,
EMC6, EMC7, EML3, ENDOV, ENPP7, ENTPD2, ENTR1, ENTREP1, EPDR1, EPG5, EPHA5, EPHX3, EPPK1, ERH, ESYT2, ESYT3, ETFRF1, EVI5, EXOC8, EXPH5, FAM170A, FAM174B, FAM47E-STBD1, FAM53B, FAM76B,
FAM8A1, FAM91A1, FASLG, FAT1, FBXO38, FBXW7, FBXW8, FCHO2, FCMR, FER, FFAR4, FGF10, FGF12, FGFR1, FGFR2, FGFR4, FGFRL1, FIS1, FKBP10, FKBP3, FLT1, FLVCR2, FMC1-LUC7L2, FMR1, FOXD4,
FOXE1, FOXE3, FOXI3, FOXL1, FOXR1, FOXRED2, FPGT-TNNI3K, FSD1, FTSJ1, FUBP3, G0S2, G6PC1, GABARAP, GABPB2, GABRA2, GADD45B, GADD45G, GALT, GATC, GCM1, GEMIN6, GEMIN7, GFI1, GIT2, GKN1,
GLIPR2, GLYATL2, GNA13, GNAS, GPAT3, GPR137, GPR137B, GPR137C, GPR15, GPR155, GPR61, GPR62, GPR85, GPRASP2, GRAMD1A, GRAMD4, GRM4, GRM6, GSAP, GSKIP, GZMA, H1-2, H1-4, H2AC11, H2AC19,
H2AC20, H2AC4, H2AC7, H2AZ1, H2AZ2, H2BW1, H2BW2, HAO2, HAS2, HAS3, HDAC11, HDGFL2, HELQ, HESX1, HINFP, HLCS, HMGCLL1, HMGN2, HMGXB4, HOPX, HOXA5, HOXC12, HOXC13, HOXD12, HPN,
HRK, HSH2D, HSPB1, HTN1, HTN3, HYLS1, IDI1, IER3, IFFO1, IFIH1, IFIT2, IFITM3, IL4I1, INKA1, INPP5K, IQCF1, ITGA8, JMJD7, JMJD8, JPT2, KANK1, KANK2, KCNG3, KCNIP4, KCNJ18,
KCNK12, KCNK16, KCNRG, KIF16B, KIF18A, KIFBP, KIR2DL4, KLHL14, KLHL15, KLHL31, KNTC1, KRT14, KRTDAP, LACRT, LAPTM4A, LAPTM4B, LARGE1, LATS2, LDAF1, LDAH, LEPROT, LGALS12, LIPG, LMBR1, LMBR1L,
LMTK2, LMX1B, LOC102724197, LOC102724428, LOC102724560, LPAR1, LPCAT3, LPP, LRRC8A, LRRC8E, LRRFIP1, LRRTM1, LYSET, LZTR1, MAB21L2, MACF1, MAD1L1, MAFA, MAFB, MAGEA1, MAGEA2, MAGEA2B, MAPK15, MAPK8IP1, MARCHF4,
MARCHF7, MARCHF9, MARVELD2, MBD3L2, MBLAC1, MCRIP1, MCRIP2, MDFIC, MEOX2, MEPCE, METTL15, METTL16, METTL18, METTL21C, METTL4, METTL6, METTL8, METTL9, MFSD8, MICAL1, MICAL2, MICALL1, MINDY4, MINK1, MIPOL1,
MKKS, MMADHC, MMD2, MMP2, MMP27, MMUT, MN1, MOB4, MON1A, MON1B, MON2, MPC1L, MPDU1, MPHOSPH9, MRC1, MRNIP, MT1E, MT1F, MTM1, MTMR4, MTMR6, MTMR9, MTSS1, MUL1, MYEF2,
MYLK2, MYO18A, MYO18B, MYO1B, MYO7A, MYOZ1, N4BP2L2, NAA20, NAA30, NAA60, NAT14, NBAS, NCKIPSD, NCLN, NDRG1, NDUFAF8, NEDD4, NEK3, NENF, NEUROG3, NME1, NME7, NOM1, NOMO2, NPAT,
NPRL3, NRDC, NRDE2, NTMT2, NUDT1, NUDT16L1, NUDT3, NUDT6, NUPR2, NUS1, OBSL1, OCA2, OOEP, OR51E2, OSBPL8, OSER1, OTUD5, OTULINL, P2RX4, PAFAH1B1, PAGE4, PANO1, PANX1, PAQR4, PATE4,
PAWR, PAX1, PBX2, PCID2, PCNX4, PDCD5, PDE4DIP, PDE6D, PDZD8, PEF1, PER3, PET117, PEX11G, PEX12, PEX13, PEX16, PEX6, PFDN2, PFDN4, PFN1, PGAP4, PGK1, PHB2, PHETA1, PHF13,
PHF14, PHIP, PHLPP1, PIBF1, PIGB, PIGV, PIGY, PIH1D1, PITX1, PIWIL2, PIWIL3, PLA2G3, PLA2G4B, PLAA, PLCG1, PLCZ1, PLD3, PLEKHG4B, PLPP2, PLPP3, PML, PMVK, PNMA1, PNPLA4, PNPT1,
POFUT1, POU2AF3, PPAN-P2RY11, PPFIA3, PPP1CC, PPP1R21, PPP2CA, PPP2R1A, PRCD, PRDM10, PRDM11, PRDX1, PRICKLE3, PRICKLE4, PROM1, PRR11, PRSS16, PRSS50, PRSS57, PRUNE1, PRX, PTK2B, PTPN22, PTPRE, PUM3,
PURA, PUS10, PUS7, PWWP2A, PXDN, PXK, PXMP2, PXYLP1, PYROXD1, QKI, QRSL1, RAB11FIP4, RAB15, RAB22A, RAB34, RAB39B, RABGAP1L, RABL6, RALY, RAP1GAP, RAP1GDS1, RAP2A, RAPGEF2, RAPGEF6, RASSF1,
RAX, RBM20, RBM33, RBM38, RBM47, RCE1, RD3, RDH11, RELCH, REP15, RET, RETREG3, RFTN1, RFX6, RGS2, RHBDF1, RHEB, RIPOR1, RND3, RNF11, RNF125, RNF144B, RNF152, RNF25, RNF43,
RNFT1, ROCK2, ROMO1, RPE65, RPL11, RPL22, RPL30, RPUSD3, RSRP1, RTKN2, RTL10, RUFY4, RUSC2, S100A5, S100A6, SACK1G, SAMD1, SAMD9L, SAMSN1, SARS1, SAV1, SCAMP5, SCAP, SCD5, SCML2,
SCO1, SCRN1, SCX, SCYL1, SDF2, SDF2L1, SELENON, SELENOO, SEPHS1, SEPTIN14, SEPTIN5, SEPTIN7, SERAC1, SERBP1, SERPINA5, SERPINE2, SERPINI1, SERTAD3, SETD4, SGSM1, SGSM2, SGTA, SH3BGRL, SH3BP1, SH3GLB1,
SIGMAR1, SIL1, SIMC1, SIRT4, SKOR2, SLC17A3, SLC17A6, SLC1A5, SLC22A13, SLC22A14, SLC22A4, SLC22A5, SLC25A12, SLC25A25, SLC25A36, SLC25A51, SLC25A52, SLC26A7, SLC26A9, SLC27A5, SLC30A1, SLC30A10, SLC31A1, SLC31A2, SLC35A5,
SLC35D4, SLC35F1, SLC35G1, SLC37A1, SLC37A3, SLC37A4, SLC38A7, SLC39A14, SLC39A9, SLC41A3, SLC45A2, SLC46A1, SLC50A1, SLC52A3, SLC5A5, SLCO1B1, SLFN14, SLIT3, SMCHD1, SMIM14, SMIM22, SMIM26, SMIM30, SMIM45, SNTG1,
SNX11, SNX13, SNX3, SNX30, SNX33, SNX4, SNX7, SNX9, SORBS1, SOX18, SOX8, SPAAR, SPACA7, SPAG9, SPATA16, SPDL1, SPINDOC, SPINK2, SPRR2A, SPRR2B, SPSB3, SPTBN4, SPX, SRARP, SRP54,
SRP72, SRSF1, SSUH2, ST18, ST3GAL2, ST6GALNAC1, STARD13, STARD9, STAU2, STIM2, STIMATE, STK36, STK38, STRA8, STRADB, STRIP1, STRN3, STYXL1, SUGCT, SULF2, SVEP1, SVIL, SYNJ2BP, TANGO2, TBC1D16,
TBC1D7, TBPL2, TBR1, TCFL5, TCHP, TCP11, TCTN3, TDRD9, TECRL, TEP1, TESPA1, TFEB, TGFBR1, TGM2, TGM4, THBS2, THSD1, TIGAR, TLE5, TLK2, TLR1, TLR6, TM4SF5, TM9SF4, TMC8,
TMCC2, TMCC3, TMEM100, TMEM120A, TMEM126A, TMEM127, TMEM147, TMEM14A, TMEM167A, TMEM167B, TMEM170A, TMEM174, TMEM18, TMEM198, TMEM203, TMEM223, TMEM238L, TMEM260, TMEM35A, TMEM39A, TMEM41B, TMEM59, TMEM63B, TMEM67, TMEM68,
TMEM87A, TMEM94, TMEM9B, TMPRSS4, TMTC3, TMTC4, TMX1, TNFAIP1, TNFRSF10A, TNFRSF1A, TNMD, TNNI2, TOR1B, TP53INP2, TP53TG3F, TPD52, TPRN, TPT1, TREX1, TRIM13, TRIM16, TRIM52, TRIM69, TRIM7, TRIP6,
TRMT2B, TRPM1, TRPM6, TSC2, TSC22D1, TSPAN32, TSPOAP1, TTBK2, TTC4, TUBA1C, TUBGCP4, TUNAR, TXNDC16, TXNDC8, TYMS, UBAC2, UBE2G2, UBE3B, UGCG, UGT2B28, UGT3A1, UMPS, USH1G, USP14, USP17L2,
USP17L24, USP17L26, USP19, USP50, USPL1, VAPB, VASH1, VCAM1, VIM, VMA12, VMA22, VPS36, VPS37B, VPS50, WDR12, WDR37, WDR45B, WDR62, WDR83OS, WDR91, WHAMM, WNK1, WRNIP1, WWC1, WWP2,
XK, XPO7, YES1, YRDC, YTHDF2, YWHAG, YWHAH, YWHAQ, ZBP1, ZBTB16, ZBTB40, ZBTB5, ZBTB7A, ZC3H3, ZC4H2, ZCCHC4, ZDHHC1, ZDHHC22, ZFC3H1, ZFHX2, ZFP36, ZFP36L1, ZFP69B, ZFYVE21, ZFYVE28,
ZG16, ZGRF1, ZMYM2, ZNF10, ZNF263, ZNF268, ZNF341, ZNF37A, ZNF385B, ZNF396, ZNF418, ZNF451, ZNF501, ZNF513, ZNF655, ZNF675, ZNF711, ZNF750, ZNF777, ZNF804A, ZNF83, ZNHIT3, ZNRF4, ZPR1, ZYX
